# GTF2B (general transcription factor IIB)

Organism: Homo sapiens
Source: ChEA3, GTEx co-expression library
Content: the 300 genes whose expression follows the factor's most closely across GTEx samples

Co-expressed genes (300):
MED30, RAMAC, CLP1, COP1, ABT1, NMI, VMA12, NRBF2, CASP4, RAB8A, BIN3, LRRC57, IL10RB, EAPP, TRIM21, FADD, VTI1A, SUPT4H1, MYD88, CTBS, CCNDBP1, RFC2, H3-3A, POLR1H, NKAP,
IRF2, MED6, RNF113A, ZNF230, FRG1, SDF2, PIGB, RP2, AP5B1, CDC123, PYCARD, ISY1, PIGBOS1, OSTF1, SWSAP1, CLIC1, ARPC4, NAIF1, CARD8-AS1, B9D2, ARPC3, ARL11, CKLF, TSEN34, ATF6,
MED18, RMC1, HPSE, ZSCAN16, RGS19, VIM-AS1, TMEM60, NOP10, TIPE2, STX11, MSRB1, GMFG, CMTM6, CHIC2, ARHGDIB, CAP1, BACC1, PYGL, MXD3, CDC42, SP110, RNF149, LY96, PPP4C, FRAT2,
NSUN3, TLR1, ARHGAP30, HAUS4, CIDEB, ABHD13, ATG7, PGGT1B, TALDO1, CWF19L1, TIRAP, CPPED1, C6orf47, S1PR4, PTAFR, LAT2, ELF4, ORMDL2, PIK3CD-AS1, PDK3, ZNF586, IRAK4, ZNF410, CXorf38, SPTY2D1,
NCF1C, CD53, BATF, C16orf54, RNF135, CLEC4A, LINC00528, ZNF394, MAPK14, SLC22A4, FKBPL, RAB35, ICAM3, DOK3, TMPPE, RARA-AS1, C14orf93, RASGRP4, SNIP1, IGSF6, ARPC2, CYB5R4, RNASEK, NFE2, USP10,
MPPE1, BLOC1S3, TREML2, IL17RA, TLR6, GABPB1, SNX20, LSM6, TASL, GRK6, NCF4, APBB1IP, MOB3A, NCF1B, PLBD1, SDHAF2, LILRA2, YIPF1, DHRS13, NLRC4, NLRP12, USP15, SHKBP1, PRPF18, PRELID1,
PPP1R3D, RAB32, NCF2, VAV1, MSL3, GPR141, RAB43, TRMO, SLC31A2, MAGOH, HCK, CSF2RA, SIGLEC9, BAZ1A, SIRPB2, PEAK3, DNTTIP1, RHOG, GPR132, IGFLR1, FUT7, TRIP4, TPK1, TMEM102, ADGRE2,
TBXAS1, VASP, ZNF800, GPR65, ST20, DCLRE1C, SOWAHD, PIK3CG, MED11, C5AR2, C19orf38, NFAM1, FCER1G, STK17B, TOR1A, GAPT, TAF12, GPSM3, CLEC4E, SERPINE3, DHX8, TLR8, MCMBP, NCF1, CNIH4,
AQP9, ARPC5, TNFRSF10C, EVI2B, SNAP23, SCNM1, FPR1, CDC26, CDA, SELPLG, GMIP, BLOC1S4, PHF5A, LYN, P2RY13, GMEB1, FCGR2A, XRN2, PPCDC, SENCR, NFE4, NADK, HCLS1, CNN2, AGTRAP,
BIN2, ZNF669, SECTM1, PLP2, QTGAL, RAC2, CEACAM4, TYROBP, PRR13, MYCBP, FRAT1, TRIM25, ALPK1, CASP8, RIT1, ARPC1B, PIAS1, DUSP11, EXOSC1, LINC02285, MED31, APOBEC3A, SPI1, TTI2, BST1,
LILRB3, CARD6, RPS6KA1, CD58, CRLF3, ATP6V0E1, NCF4-AS1, RILPL2, CORO1A, PTPN6, ALOX5AP, WAS, MOB1A, SMNDC1, ZDHHC18, UBALD2, CCDC71, VCPKMT, CIRSR, FGR, ABHD5, PELATON, GNAI3, RNASE6, LILRA6,
CFP, FERMT3, SAMSN1, CSF2RB, FCGR1BP, DOK1, CEACAM21, SIGLEC5, ZNF557, C15orf40, RAB27A, TTC9C, PSMB8-AS1, S100A11, TLR5, MNDA, BRMS1, OSCAR, TINF2, IL18RAP, SNX11, BCL10, JAML, ALOX5, LAPTM5
